Compound: PD096041
Species: Homo sapiens
Database: Probes & Drugs

Targets (5):
- MTCA1: biochemical pActivity 5.36
- CA2 (carbonic anhydrase 2): biochemical pActivity 5.43
- CA12 (carbonic anhydrase 12): biochemical pActivity 7.19
- CA1 (carbonic anhydrase 1): biochemical pActivity 7.08
- CA9 (carbonic anhydrase 9): biochemical pActivity 7.23
